Organism: Caenorhabditis elegans
Source: WormBase anatomy annotations

Genes expressed here: enriched, WBPaper00061651 (165):
F16B12.1 F32B5.6 pdi-6 C55A6.7 ZK84.2 E02H4.4 erd-2.1 aexr-2 C55A1.6 pyk-2 dig-1 unc-83 F58B4.6 rpl-12 far-2 rpl-7A ceh-34 ZK686.3 F32D8.14 nurf-1 rps-16 rplp-1 F35C12.3 idpa-2 hmg-1.2
rpl-17 K07F5.15 gst-5 F38B2.3 tap-1 pdi-2 galt-1 pgph-3 atf-4 Y54F10BM.12 F32E10.8 F07H5.3 lgc-28 F47B8.8 C29E4.10 chc-1 eef-1G cpi-1 aman-1 wdr-37 gst-7 cyp-33C8 Y61A9LA.7 spcs-3 T20F10.2
spi-4 ola-1 Y51H7BR.4 R06C1.4 Y41E3.8 M106.8 F35E12.10 ttr-18 F26B1.1 Y69H2.3 eef-2 ccg-1 crt-1 wrk-1 lgc-23 K07E3.4 cpi-2 lbp-2 atp-1 cof-2 T04B8.5 lgc-25 F08B12.4 sec-61.A nrfl-1
clec-145 lbp-1 hex-1 ZK380.6 Y116A8C.3 aakg-5 cogc-6 H01M10.1 ant-1.1 E01G4.3 mfsd-12 rpl-27 cup-4 eef-1A.1 C25H3.10 Y39B6A.5 aldo-2 cope-1 icl-1 cubn-1 C14E2.12 K02E7.11 eef-1B.1 F19C6.4 F18C5.10
rpl-23A.1 spe-48 C41G11.1 srw-12 ndk-1 lgc-24 ND1 ZK593.3 unc-122 asns-2 sym-2 mig-6 iff-2 spp-15 T19C3.5 Y73F4A.1 F01G12.18 F58A3.4 gst-24 F28F5.4 tag-273 ttx-7 F56C4.4 pck-2 far-1
pals-34 C07G3.10 nbet-1 C18A11.1 ZK856.5 kbrl-1 sec-62 F18A11.3 tct-1 amn-1 syx-6 W05B10.6 dylt-1 C06A12.3 F41G4.8 hot-5 enpl-1 inos-1 spcs-1 T05E11.9 rab-5 clec-178 lgc-26 F19B10.13 pab-1
decr-1.1 B0393.9 T20F7.5 ZC513.7 mps-2 dap-1 dab-1 K08D8.6 Y40A1A.6 W05H9.3 lmp-1 ZC116.1 ttr-1 tmem-258 R05G6.10

Structure: ccD
Single male postembryonic coelomocyte
Identifier: WBbt:0004562
Parent terms: is a coelomocyte; is a male-specific
